# fumarate metabolic process

Organism: Candidozyma auris
Source: Gene Ontology annotations
Aspect: biological process
Evidence codes: IEA electronic annotation

The chemical reactions and pathways involving fumarate, the anion of trans-1,2-ethenedicarboxylic acid, the diastereoisomer of maleate. It is a key intermediate in metabolism and is formed in the TCA cycle from succinate and converted into malate.

Genes annotated directly: acts upstream of or within, IEA (5):
- B9J08_000800
- B9J08_001207
- B9J08_002994
- B9J08_004225
- CJI97_001399

Identifier: GO:0006106
Synonyms: fumarate metabolism
Parent terms: is a dicarboxylic acid metabolic process
